# eyelid tarsus

Organism: Mus musculus
Source: Alliance of Genome Resources curated wild-type expression
Aspect: anatomical structure

Genes expressed here (1):
- Th (tyrosine hydroxylase): (TS27, immunohistochemistry) PMID:10482239

Further genes annotated to more specific terms (8):
Runx3, Barx2, Barx1, Pax6, Klf5, Runx1, Chat, Runx2

Identifier: EMAPA:37010
Parent terms: part of eyelid
Child terms with annotated genes: meibomian gland (7); superior eyelid tarsus (2)
